# regulation of norepinephrine uptake (GO:0051621)

Organism: Homo sapiens
Source: miEAA, GO Annotations indirect mature

microRNAs (111):
hsa-miR-3176, hsa-miR-5010-5p, hsa-miR-4328, hsa-miR-4324, hsa-miR-7111-5p, hsa-miR-1-3p, hsa-miR-382-3p, hsa-miR-548h-3p, hsa-miR-320a-3p, hsa-miR-19b-3p, hsa-miR-3912-3p, hsa-miR-524-3p, hsa-miR-744-5p, hsa-miR-4525, hsa-miR-937-5p, hsa-miR-145-5p, hsa-miR-3680-3p, hsa-miR-100-5p, hsa-miR-33b-5p, hsa-miR-6872-3p, hsa-miR-412-3p, hsa-miR-6876-3p, hsa-miR-548aa, hsa-miR-557, hsa-miR-378a-3p,
hsa-miR-222-3p, hsa-miR-216a-5p, hsa-let-7b-5p, hsa-miR-4698, hsa-miR-3611, hsa-miR-192-3p, hsa-miR-191-3p, hsa-miR-4699-5p, hsa-miR-4748, hsa-miR-644a, hsa-miR-4464, hsa-miR-3529-3p, hsa-miR-1295a, hsa-miR-6772-5p, hsa-miR-34b-3p, hsa-miR-525-3p, hsa-miR-7-5p, hsa-miR-6803-5p, hsa-let-7c-5p, hsa-miR-5572, hsa-miR-3613-3p, hsa-miR-548n, hsa-miR-506-3p, hsa-miR-626, hsa-miR-1275,
hsa-miR-127-5p, hsa-miR-605-5p, hsa-miR-548bb-3p, hsa-miR-19a-3p, hsa-miR-5702, hsa-miR-548ap-3p, hsa-let-7i-3p, hsa-miR-455-3p, hsa-miR-4665-5p, hsa-miR-5681a, hsa-miR-493-5p, hsa-miR-520g-3p, hsa-miR-7-2-3p, hsa-miR-92a-3p, hsa-miR-153-3p, hsa-miR-450b-5p, hsa-miR-1307-3p, hsa-miR-548d-3p, hsa-miR-7109-5p, hsa-miR-6751-5p, hsa-miR-324-5p, hsa-miR-4289, hsa-miR-33a-5p, hsa-miR-1303, hsa-miR-93-3p,
hsa-miR-326, hsa-miR-548l, hsa-miR-218-5p, hsa-miR-548z, hsa-miR-493-3p, hsa-miR-4282, hsa-miR-1200, hsa-miR-6738-3p, hsa-miR-432-3p, hsa-miR-450a-2-3p, hsa-miR-16-5p, hsa-miR-4260, hsa-miR-548t-3p, hsa-miR-544b, hsa-let-7a-5p, hsa-miR-544a, hsa-miR-548ac, hsa-miR-6510-3p, hsa-miR-3973, hsa-miR-507, hsa-miR-484, hsa-miR-8063, hsa-miR-221-3p, hsa-miR-520h, hsa-miR-6870-3p,
hsa-miR-6507-3p, hsa-miR-329-5p, hsa-miR-124-3p, hsa-miR-7-1-3p, hsa-miR-6870-5p, hsa-miR-5195-3p, hsa-miR-4723-5p, hsa-miR-5698, hsa-miR-34c-5p, hsa-miR-196a-5p, hsa-miR-4477a
